Organism: Homo sapiens
Source: Enrichr library DisGeNET
Set type: genes associated with a disease
Resource: https://www.disgenet.org

Genes (15):
APC, AXIN2, BCL10, BCL2, BCL2L1, BRAF, CDKN2A, FRZB, KRAS, MCC, PCNA, PIK3CA, SFRP1, SFRP2, TP53

Gene list: Basaloid squamous cell carcinoma
